protein-containing complex assembly involved in synapse maturation
Rattus norvegicus, Gene Ontology annotations

The aggregation, arrangement and bonding together of a set of components to form a protein complex that contributes to synapse maturation.

Identifier: GO:0090126
Parent terms: is a protein-containing complex assembly; part of synapse maturation
Aspect: biological process
Evidence codes: ISO sequence orthology

Genes annotated directly (1):
- Nrxn1 (neurexin 1): involved in, ISO
